Organism: Homo sapiens
Source: Harmonizome dataset DepMap CRISPR Gene Dependency
Set type: cell line
Association: gene-cell line associations by sensitivity of cell line to gene knockdown
Measurement: relative cell proliferation

Genes (324):
MYLK3, CHST5, PHYH, CFAP418, FJX1, SRPK1, CFAP45, TMIGD3, RYR2, CLEC14A, CCL19, OR1L4, MAP1LC3B2, RPRML, TMEM132B, ICOSLG, URGCP, CD300LG, DBN1, PIAS4, ZZEF1, DYNC1LI1, TSNAXIP1, CYP4F3, RTL10,
ABCA8, FNDC11, DLK2, TCF23, IWS1, SCUBE1, PNOC, PPP1CC, PRKAR1B, PPP1R35, CACNG1, C3orf62, VPS37B, ERN2, A3GALT2, ZCCHC7, MROH7, DBI, GLCE, ASCL3, NIPSNAP3B, OR52M1, ZCWPW1, DNAJC2, GALNT14,
ALDOB, EXD3, CCL4, PPL, UBP1, MAGEC2, TMEM106A, TOB2, PRLHR, COL15A1, PCDHB1, HLA-F, ALLC, TENT4B, PTCH1, STYK1, TBX5, IHO1, RFLNA, KDM5A, NRL, SYT16, DOK7, FGF2, STOML1,
ZNF831, SERPINE1, KCNF1, NLGN4X, ZNF14, CCDC106, UBE2T, SP7, MTRFR, MYOM3, CREBBP, RPE65, TDP2, GLS, FBXO42, COG5, TMEM233, SLC7A14, PSMF1, NKX3-2, DRG1, GZMA, SLC15A3, IL36A, FAM162A,
FRMD1, SNX21, LYST, EMP2, TBXAS1, HDHD3, AASDH, RNF152, SEPTIN2, RCAN3, ROPN1, CRIPT, RBM33, PDZRN3, ALG10, SYDE1, SPARC, ABCB9, ACOT2, OLIG3, LRRC3, PCDHB16, MSX1, MARF1, MDM4,
KIF22, BOD1L1, MYEF2, C17orf67, PATL2, RASL11B, RFC1, BAG6, KGD4, HOXD3, CHD1, OGA, OR52N5, SSTR2, SGPP1, MOB3B, RNASE1, MLKL, BMPER, CLCA2, AVPR1A, G6PD, ZNF136, TSR3, XKR3,
ANKEF1, SHBG, SCARF2, SCAF8, ABHD11, GRM5, GRIN2A, RIF1, USB1, TRPV3, PSRC1, BEX1, FAM219A, DIAPH1, ERV3-1, NAF1, HTR2A, PLEKHB1, MBD3, ZNF208, IFNA7, CEP135, NCR3, CCNT1, OR14A16,
PRR3, KANK1, GASK1A, AP3B1, OR52B2, HCRTR2, AP5Z1, CTSH, GPATCH11, NONO, TIMM17A, HOXB5, USP1, CPEB3, MTO1, GREB1, LRRC74A, PMVK, VAV3, TMC8, EIF4E3, HEATR4, FANCL, UBAP2L, UBE2Q2,
DBT, PRDM14, DUOX1, FANCE, SIGLEC15, CSRP2, CCDC6, PLA2G12B, ZMYND11, CDC25B, MT1HL1, RMI2, GCK, TTYH3, CPNE9, MED25, CXorf58, DMBT1, SLFN13, PRR19, OR4F15, USP30, OCA2, HAP1, SLC24A3,
CRYBA4, HNRNPA2B1, DOLK, GOT2, SMYD1, KDSR, GDPD2, ATF6B, KLHL17, SLC6A17, FGFR1, FAM163B, SLC7A3, OAF, OTUD5, EBF2, ZSWIM4, C1orf35, FANCD2, ABHD12B, BOLA3, GCSH, DTX2, GAL3ST1, SIGMAR1,
BET1, PARN, CYP2D6, ELMO2, C16orf90, SURF2, DUSP19, SLX4, SCO2, DGKA, SRCIN1, MAGOHB, DLD, GRPR, GUCY2F, DNAJC6, OR6K2, MTERF4, ZRANB2, C14orf180, CPLANE2, LOXHD1, VCAM1, NPC1L1, RFWD3,
OLFML2B, ENTPD8, ZNHIT1, SH2B3, RAB40A, OR2T2, RNF170, HTT, VPS39, COL8A1, LRRC56, LAMTOR1, APEH, LIN9, NAT8, TGIF2LX, PPP1R14D, PRAP1, DOLPP1, HSD3B1, C1D, SLC45A4, CAPZA3, FHOD1, HEMK2,
SPATS1, KRT82, IL15RA, DMRTA2, CMIP, TTC14, GOLGA6B, RHNO1, PHKB, FDX1, NOXRED1, RYR1, OLFM2, PIGX, MSL1, OTUD4, STMN1, OR10K1, STAB1, CISH, RPS6KB1, SIVA1, DNAH3, FIS1

Gene list: LU99
Giant Cell Carcinoma of the Lung cell line (Cancer Dependency Map)
Link: https://depmap.org/portal/cell_line/ACH-000444
